transcription repressor complex
Xenopus laevis, Gene Ontology annotations

A protein complex that possesses activity that prevents or downregulates transcription.

Identifier: GO:0017053
Synonyms: transcription factor inhibitor complex; transcriptional repressor complex
Parent terms: is a transcription regulator complex
Child terms with annotated genes: RNA polymerase II transcription repressor complex (4)
Aspect: cellular component
Evidence codes: IEA electronic annotation; IPI physical interaction; ISS sequence or structural similarity

Genes annotated directly (5):
- lin9.S (lin-9 DREAM MuvB core complex component S homeolog): part of, IEA
- tle4.S (TLE family member 4, transcriptional corepressor S homeolog): part of, IPI with ripply2.2.S PMID:17577580
- ripply2.2.S (ripply2 homolog, gene 2 S homeolog): part of, IPI with UniProtKB:O42478 PMID:17577580; IPI with tbx6.L PMID:17577580
- lin37.S (lin-37 DREAM MuvB core complex component S homeolog): part of, IEA
- lin9.L (lin-9 DREAM MuvB core complex component L homeolog): part of, IEA

Genes annotated directly: part of, ISS (4):
ccnd1.L hdac3.S insm1.L mier1.L

Further genes annotated to more specific terms (4):
- lin52.L (lin-52 DREAM MuvB core complex component L homeolog)
- dr1.S (down-regulator of transcription 1 S homeolog)
- dr1.L (down-regulator of transcription 1 L homeolog)
- lin52.S (lin-52 DREAM MuvB core complex component S homeolog)
